Gene set: GOCC_EXON_EXON_JUNCTION_COMPLEX
Species: Mus musculus
Database: MSigDB 2026.2.Mm, GO cellular component
Description: exon-exon junction complex
Exact source: GO:0035145

Members (26):
- Acin1 (apoptotic chromatin condensation inducer 1)
- Pym1 (PYM homolog 1, exon junction complex associated factor)
- Rbm8a2 (RNA binding motif protein 8A2)
- Magoh (mago homolog, exon junction complex core component)
- Ccdc9 (coiled-coil domain containing 9)
- Smg6 (SMG6 nonsense mediated mRNA decay factor)
- Eif4a3 (eukaryotic translation initiation factor 4A3)
- Srsf1 (serine and arginine-rich splicing factor 1)
- Pnn (pinin)
- Sap18 (Sin3A-associated polypeptide 18)
- Tdrd3 (tudor domain containing 3)
- Eif4a3l1 (eukaryotic translation initiation factor 4A3 like 1)
- Upf3b (UPF3 regulator of nonsense transcripts homolog B (yeast))
- Alyref (Aly/REF export factor)
- Upf2 (UPF2 regulator of nonsense transcripts homolog (yeast))
- Rbm8a (RNA binding motif protein 8a)
- Alyreffm3 (Aly/REF export factor family member 3)
- Thrap3 (thyroid hormone receptor associated protein 3)
- Upf3a (UPF3 regulator of nonsense transcripts homolog A (yeast))
- Alyreffm1 (Aly/REF export factor family member 1)
- Alyref2 (Aly/REF export factor 2)
- Casc3 (exon junction complex subunit)
- R3hcc1l (R3H domain and coiled-coil containing 1 like)
- Eif4a3l2 (eukaryotic translation initiation factor 4A3 like 2)
- Magohb (mago homolog B, exon junction complex core component)
- Upf1 (UPF1 RNA helicase and ATPase)
